Disease: congenital myopathy 19
Species: Homo sapiens
Database: Alliance of Genome Resources disease annotations
Description: A congenital myopathy that is characterized by infantile-onset of progressive muscle weakness and atrophy associated with scoliosis, variably impaired walking, and dysmorphic facial features and that has material basis in homozygous mutation in the PAX7 gene on chromosome 1p36.
Identifier: DOID:0081351
Synonyms: CMYO19; CMYP19; MYOSCO; Progressive Congenital Myopathy with Scoliosis
Parent terms: is a autosomal recessive disease; is a scoliosis; is a congenital myopathy
Evidence codes: IAGP association of genotype and phenotype

Associated genes (1):
- PAX7 (paired box 7): implicated, IAGP
